Organism: Homo sapiens
Source: DSigDB
Evidence: Therapeutic Target Database

Inhibitor (4):
CA6, CA4, CA12, CA14

Compound: ethyl 7-methoxy-2-oxo-2H-chromene-3-carboxylate
